Disease: myelomeningocele
Species: Drosophila melanogaster
Database: Alliance of Genome Resources disease annotations
Description: A spina bifida characterized by protrusion of the spinal cord through an opening, covered by meningeal membranes.
Identifier: DOID:0060326
Synonyms: acquired meningomyelocele; acquired meningomyeloceles; Acquired Myelomeningocele; acquired myelomeningoceles; meningomyelocele; Meningomyeloceles
Parent terms: is a spina bifida; is a neural tube defect; is a spinal cord disease
Evidence codes: IEA electronic annotation

Associated genes (1):
- Glut1 (Glucose transporter 1): implicated via orthology, IEA based on SLC2A1 (Hsa)
